lymphatic malformation 7
Homo sapiens, GenCC gene-disease validity submissions

Identifier: MONDO:0015009

Genes (1):
- EPHB4 (EPH receptor B4): limited (autosomal dominant, Ambry Genetics); strong (autosomal dominant, Labcorp Genetics (formerly Invitae)) PMID:27400125 PMID:29905864
